Relations of Homo sapiens LIG4 in MSigDB transcription factor motif sets, through Pathway Commons

LIG4 has its expression controlled by MYB; POU2F1.